# Odontogenic Myxoma

Organism: Homo sapiens
Source: Rat Genome Database disease ontology annotations
Evidence codes: IAGP association of genotype and phenotype

An uncommon benign odontogenic tumor arising from embryonic connective tissue associated with tooth formation. It is a slow-growing, expansile, painless, non-metastasizing, central tumor of jaws, chiefly the mandible.

Genes annotated directly (1):
- TP53 (tumor protein p53): IAGP PMID:22011900

Identifier: DOID:9005642
Parent terms: is a Myxoma; is a Odontogenic Tumors
